piP-body
Homo sapiens, Gene Ontology annotations

A P granule that contains the PIWIL4-TDRD9 module, a set of proteins that act in the secondary piRNA pathway.

Identifier: GO:0071547
Parent terms: is a P granule
Aspect: cellular component
Evidence codes: IBA biological aspect of ancestor; IEA electronic annotation; ISS sequence or structural similarity

Genes annotated directly (6):
- TDRKH (tudor and KH domain containing): located in, ISS; IEA
- GTSF1 (gametocyte specific factor 1): is active in, IEA
- PIWIL4 (piwi like RNA-mediated gene silencing 4): located in, ISS
- DDX4 (DEAD-box helicase 4): located in, ISS
- MAEL (maelstrom spermatogenic transposon silencer): is active in, IBA | located in, ISS; IEA
- TDRD9 (tudor domain containing 9): located in, ISS; IEA
